Organism: Homo sapiens
Source: Enrichr library COVID-19 Related Gene Sets 2021
Set type: gene sets from coronavirus studies: infection signatures, host interactors and screen hits
Resource: https://maayanlab.cloud/covid19/

Genes (492):
ABCC3, ABHD17C, ADAM19, ADAMTS15, ADAMTS9, ADRB2, ADSL, AEN, AFAP1L1, AFG3L2, AGO2, AKAP12, ALKBH2, ALMS1, AMER1, AMOTL1, ANGPTL4, ANKHD1-EIF4EBP3, ANKLE2, ANKRD20A1, ANKRD44, ANTXR2, AP3M2, ARCN1, AREG,
ARHGAP26, ARHGEF2, ARID3A, ARID3B, ARL2BP, ARPC5L, ASB1, ATCAY, ATP2A2, ATP6V0D2, B3GALNT1, B4GALT5, BAHD1, BAIAP2L1, BCL2L2-PABPN1, BEND3, BHLHE40, BICD1, BIVM-ERCC5, BLOC1S2, BMS1, C2CD2, CALB2, CAMK4, CAMKK1,
CAPNS1, CAPRIN2, CARD10, CARNMT1, CBL, CCDC174, CCL20, CCM2, CCND1, CD160, CD274, CDC42EP2, CDC42SE1, CDCP1, CDHR5, CDKN1A, CDRT4, CDV3, CEBPZ, CEMIP, CEP170, CEP85L, CHD1, CHGB, CHST10,
CHST3, CHSY1, CLCN2, CMC4, CNST, CNTNAP3B, COMMD3-BMI1, CREB5, CRYBG3, CSRNP1, CT83, CTPS1, CXCL14, CXCL2, CXCL8, CXCR4, CYP2W1, DCBLD1, DCBLD2, DDI2, DDIT4, DDX21, DDX31, DDX5, DDX51,
DENND1A, DFFB, DHRS9, DIP2B, DKK1, DLC1, DNER, DNHD1, DNMBP, DOHH, DUSP4, DUSP5, DUSP6, DUSP7, DYRK1B, DZIP1, E2F3, ECE1, EEF2KMT, EFHD2, EGFR, EGR1, EHD4, EIF2AK4, EIF3CL,
EIF5A2, EMP1, ENC1, ENPP6, EPHA2, EREG, ERN1, ERRFI1, ERVFRD-1, ETF1, ETS1, ETS2, F2RL1, F3, FABP5, FAM156A, FAM161A, FAM227A, FAM43A, FAM86B1, FAM89A, FBXW10B, FERMT1, FERMT2, FGF23,
FHL3, FKBP5, FLI1, FOSL1, FOXL1, FRMD6, FST, FUBP3, FUT8, GALNT14, GCNT1, GEMIN4, GEMIN5, GFOD1, GLDC, GNA12, GPAT3, GPCPD1, GPR157, GRK5, GSK3A, GSPT2, GTF2H2C, GTF2H4, GTPBP4,
HAS3, HBEGF, HCCS, HIF1A, HK2, HMGA2, HPCAL1, HSPE1-MOB4, ICE1, IER3, IER5, IFFO2, IFNB1, IFNE, IFNGR2, IFNL1, IFNL2, IGFBP4, IL11, IL1B, IL4R, INHBA, INPP1, INTS5, IPPK,
ISG20L2, ITGA2, ITGA6, ITGAE, ITPR3, JAG1, JOSD1, JPH3, JUN, KCNB1, KCNC4, KCNJ11, KCTD13, KCTD14, KLF16, KLF4, KLHL18, KRT18, LAMA3, LANCL3, LGALSL, LIF, LOC102724594, LONRF2, LONRF3,
LPAR2, LRAT, LRCH1, LRP12, LSM6, LTV1, LY75-CD302, MACF1, MAK16, MAMLD1, MAP1B, MAP2K3, MAP2K4, MAP4K4, MAP6D1, MAP7D3, MARS2, MAT2A, MBLAC2, MBP, MCL1, MCPH1, MDN1, MGA, MICAL2,
MLKL, MLX, MMP1, MORC4, MREG, MRPS34, MSANTD4, MTHFD2, MYADM, MYC, MYO10, NAMPT, NBPF19, NCR3LG1, NDUFAF2, NDUFC2-KCTD14, NEIL2, NEU3, NIFK, NLE1, NOP16, NOP2, NOP56, NOS1, NPAS2,
NPIPA1, NPIPA8, NPIPB5, NPIPB9, NRP1, NRP2, NRSN1, NT5E, NUP98, NXT1, ODC1, ODF2, OSGIN1, OTUB2, OTUD4, OTUD6B, PADI1, PAK1IP1, PCNX2, PDE3A, PDLIM4, PDP2, PFKFB3, PHC2, PHKA1,
PHLDA1, PHLDA2, PITPNB, PKP2, PLAU, PLAUR, PLEC, PLEK2, PLK3, PLXNA2, PNP, POC1B-GALNT4, POGK, POLN, POLR1B, POLR2D, POLR3G, POU5F1B, PPARGC1B, PPAT, PPEF2, PPIL1, PPP1R18, PRICKLE1, PRKCE,
PRMT3, PRR14L, PSD3, PTPN3, PTPRE, PTX3, PUM3, PUS7, PWP1, QTRT2, RAB43, RAB7B, RABEPK, RABGGTB, RAI14, RAPGEF6, RASA1, RASGRF2, RBM38, RGMB, RGPD8, RGS2, RHOF, RIMBP3, RIN1,
RIOK2, RIPK4, RNF152, RNF24, RPIA, RPL11, RPL22L1, RPL27A, RPS27A, RPS29, RRP1B, SACK1A, SACK1G, SACS, SCMH1, SEC14L2, SEC16A, SEH1L, SEL1L3, SEMA4B, SEMA7A, SERPINB10, SERPINB2, SERTAD1, SH2B3,
SH3TC1, SHC4, SIAH2, SIGLEC11, SLC20A1, SLC25A30, SLC25A32, SLC25A33, SLC25A37, SLC26A2, SLC35G2, SLC4A7, SLC6A14, SLC7A6, SMURF1, SOCS3, SOWAHC, SPDYE11, SPDYE2B, SPRY1, SRFBP1, SRP19, SRSF7, SRXN1, SSH1,
ST20-MTHFS, ST3GAL1, ST8SIA3, STC1, STK32A, STK40, SUCO, SUSD4, SYNJ2, TACO1, TAF4B, TAF7, TATDN2, TBC1D30, TBCCD1, TCF23, TGFA, TGS1, THBS1, THUMPD3, TIPARP, TLR4, TMC7, TMEM150C, TMEM185B,
TMEM201, TNFAIP3, TNFRSF10A, TNFRSF10B, TNFRSF10D, TNS4, TPT1, TRIB1, TRIM15, TRIT1, TRMT5, TSPAN14, TSSK3, TTF2, TYW1B, UAP1, UBASH3B, UBE2Q1, UPF1, URB2, USO1, USP36, UTP15, UTP20, VDAC1,
VSTM4, WDR3, WDR43, WDR75, XPO5, YRDC, ZBTB24, ZBTB35, ZBTB9, ZFP69, ZNF112, ZNF177, ZNF202, ZNF239, ZNF257, ZNF275, ZNF280C, ZNF283, ZNF302, ZNF316, ZNF343, ZNF365, ZNF41, ZNF460, ZNF473,
ZNF525, ZNF561, ZNF562, ZNF573, ZNF586, ZNF587, ZNF587B, ZNF589, ZNF595, ZNF600, ZNF607, ZNF614, ZNF649, ZNF696, ZNF778, ZNF8, ZNF843

Gene list: 500 genes up-regulated by SARS-CoV-2 in human Calu3 cells at 4h from GSE148729 untreated totalRNA
Study: GSE148729
